# dystransthyretinemic hyperthyroxinemia

Organism: Caenorhabditis elegans
Source: Alliance of Genome Resources disease annotations
Evidence codes: IEA electronic annotation

A hyperthyroxinemia that is characterized by an increased affinity for thyroxine (T4) by transthyretin in clinically euthyroid individuals and that has material basis in heterozygous mutation in the TTR gene on chromosome 18q12.

Associated genes (2):
- R09H10.3 (putative 5-hydroxyisourate hydrolase R09H10.3): implicated via orthology, IEA based on TTR (Hsa)
- ZK697.8 (putative 5-hydroxyisourate hydrolase ZK697.8): implicated via orthology, IEA based on TTR (Hsa)

Identifier: DOID:0080219
Synonyms: DTTRH; dysprealbuminemic hyperthyroxinemia; dystransthyretinemic euthyroidal hyperthyroxinemia; euthryroidal hyperthyroxinemia 2
Parent terms: is a autosomal dominant disease; is a hyperthyroxinemia
